Organism: Rattus norvegicus
Source: Gene Ontology annotations
Aspect: biological process
Evidence codes: IDA direct assay; IEP expression pattern; IMP mutant phenotype; ISO sequence orthology

Genes annotated directly (37):
- Ace2 (angiotensin converting enzyme 2): involved in, IEP PMID:17977916
- Adcy7 (adenylate cyclase 7): involved in, IEP PMID:9314580
- Agrp (agouti related neuropeptide): involved in, IEP PMID:21303957
- Akap5 (A-kinase anchoring protein 5): involved in, IEP PMID:12135903
- Akr1b1 (aldo-keto reductase family 1 member B1): involved in, IEP PMID:2121099
- Alas2 (5'-aminolevulinate synthase 2): involved in, IEP PMID:18255020
- Angpt2 (angiopoietin 2): involved in, IEP PMID:16452728
- Arg1 (arginase 1): involved in, IEP PMID:16735458
- Arg2 (arginase 2): involved in, IEP PMID:16735458
- Ccl2 (C-C motif chemokine ligand 2): involved in, IEP PMID:8788206
- Cnr1 (cannabinoid receptor 1): involved in, IEP PMID:19860893
- Cyp11a1 (cytochrome P450, family 11, subfamily a, polypeptide 1): involved in, IEP PMID:17726144
- Dsg1 (desmoglein 1): involved in, IEP PMID:15530549
- Dsg2 (desmoglein 2): involved in, IEP PMID:15530549
- Fas (Fas cell surface death receptor): involved in, IEP PMID:10084951
- Havcr2 (hepatitis A virus cellular receptor 2): involved in, ISO
- Hif1a (hypoxia inducible factor 1 subunit alpha): involved in, IEP PMID:20181619
- Hsd17b7 (hydroxysteroid (17-beta) dehydrogenase 7): involved in, IEP PMID:9231770
- Hsd3b1 (hydroxy-delta-5-steroid dehydrogenase, 3 beta- and steroid delta-isomerase 1): involved in, IEP PMID:17257522
- Ifi27 (interferon, alpha-inducible protein 27): involved in, IEP PMID:11356686
- Ihh (Indian hedgehog signaling molecule): involved in, IEP PMID:18612197
- Itga3 (integrin subunit alpha 3): involved in, IEP PMID:20353731
- Itgb1 (integrin subunit beta 1): involved in, IEP PMID:20353731
- Klf1 (KLF transcription factor 1): involved in, IEP PMID:18255020
- Lgals5 (galectin 5): involved in, ISO
- Mmp7 (matrix metallopeptidase 7): involved in, IEP PMID:10645258
- Mtor (mechanistic target of rapamycin kinase): involved in, IDA PMID:19589861
- Npff (neuropeptide FF-amide peptide precursor): involved in, IEP PMID:12619141
- Pam (peptidylglycine alpha-amidating monooxygenase): involved in, IEP PMID:9441675
- Park7 (Parkinsonism associated deglycase): involved in, IEP PMID:17609507
- Pla2g6 (phospholipase A2 group VI): involved in, IEP PMID:16436530
- Ppat (phosphoribosyl pyrophosphate amidotransferase): involved in, IEP PMID:2451510
- Ptger2 (prostaglandin E receptor 2): involved in, IEP PMID:10819751; IEP PMID:11595507; IMP PMID:16136483
- Ptger3 (prostaglandin E receptor 3): involved in, IEP PMID:10819751
- Ptger4 (prostaglandin E receptor 4): involved in, IEP PMID:10819751
- Ptgfr (prostaglandin F receptor): involved in, IEP PMID:11595507
- Rgs2 (regulator of G-protein signaling 2): involved in, IEP PMID:12712095

Genes annotated directly: acts upstream of or within, ISO (7):
- Cbs (cystathionine beta synthase)
- Ube2a (ubiquitin-conjugating enzyme E2A)
- Il11ra1 (interleukin 11 receptor subunit alpha 1)
- Hmx3 (H6 family homeobox 3)
- Kpna6 (karyopherin subunit alpha 6)
- Lif (LIF, interleukin 6 family cytokine)
- Men1 (menin 1)

Further genes annotated to more specific terms (56):
Akt1, Ar, Ash1l, Bmpr2, Bsg, Cd36, Cd36l1, Cdh1, Cited2, Csmd1, Ctsb, Ctsl, Dazap1, Dcaf13, Dedd, Epor, Esr1, Ghrl, Ghsr, Gja1, Gjb2, Junb, Kiss1, Ldoc1, LOC134486712,
Mapk1, Mapk3, Med1, Ndp, Ndrg3, Nodal, Nr2f2, Parp1, Parp2, Pgr, Pla2g4a, Ppard, Prdm1, Prdx3, Prnp, Ptgis, Ptgs2, Ptn, Rxra, Rxrb, Serpine1, Sfrp4, Stc1, Stc2, Stox2,
Tcf23, Tmed2, Tppp3, Vdr, Vim, Wnt4

GO term: maternal process involved in female pregnancy
A reproductive process occurring in the mother that allows an embryo or fetus to develop within it.
Identifier: GO:0060135
Parent terms: is a multicellular organismal reproductive process; part of female pregnancy
Child terms with annotated genes: maternal placenta development (54); mammary gland branching involved in pregnancy (7)
